Organism: Canis lupus familiaris
Source: Gene Ontology annotations
Aspect: cellular component
Evidence codes: IBA biological aspect of ancestor; IEA electronic annotation; ISS sequence or structural similarity

Genes annotated directly (5):
- ADRB2 (adrenoceptor beta 2): part of, IEA; ISS
- ADRB3 (adrenoceptor beta 3): part of, IEA; ISS
- CUBN (cubilin): part of, IEA; ISS
- ERBB2: part of, IEA; IBA
- IL13RA2: part of, IEA; IBA

Genes annotated directly: part of, IEA (113):
KLRD1, LY96, VLDLR, KDR, MTTP, PTPRQ, FGFR3, LRP4, IL10RB, GABBR1, LRP5, GPR101, ENG, GFRA2, ITPR2, NBR1, EPOR, LRP1, A0A8I3RVQ1, TAS1R2, NOTCH3, NTRK2, TLR1, EBI3, LEP,
TAOK2, MPL, RET, P2RX6, IFNAR2, BMPR1B, TGFBR2, PKD2L1, NR1H4, FGFR2, IL1RAP, CGA, NT5DC3, LOXL4, ACVR1, INSR, ACVRL1, ITGB7, IL6ST, LRP8, IMPG2, NOTCH2, IL20RB, NR3C2, GPR84,
IL22, PTPRJ, TEK, AXL, LDLR, IL27, GPR119, CSF1, GPR63, INSRR, CSF3R, RIPK1, THPO, TRPV3, NLGN1, PIGR, ADGRV1, FGFR1, CD36, IL34, RAMP3, GHR, IGF1R, VDR, IL23R,
MUSK, IL22RA1, IL36R, ITGB6, TLR4, MTNR1A, GPRC5C, TRAF2, NOTCH1, PLXDC1, FGFR4, ACVR2B, TGFBR1, GPBAR1, ITGB5, ACVR1B, TNFRSF11B, ABCG5, GPRC5B, GRM7, CNTFR, IL4R, TYRO3, IL24, ITGA3,
IFNAR1, FLT3, ACVR1C, IL13, PTPRH, IL27RA, MCOLN1, ADRA2A, ROR2, LRP2, TGFBR3, GPR20, ACVR2A

Genes annotated directly: part of, IBA (15):
MET, IL31RA, IL13RA1, KCTD21, AMN, CRLF2, IL11RA, A0A8I3Q1J0, EPHA1, IL12RB2, IL5RA, EPHB4, EPHA2, OSMR, A0A8I3S791

Genes annotated directly: part of, IBA; IEA (54):
- LEPR
- KCTD12 (potassium channel tetramerization domain containing 12)
- RYK
- PRLR
- NTRK3
- GPRC5D
- PLA2R1
- ABCG8 (ATP binding cassette subfamily G member 8)
- RAMP2
- IL12RB1
- DDR1
- OLR1
- MERTK (MER proto-oncogene, tyrosine kinase)
- BMPR1A
- FLT4
- KCTD16 (potassium channel tetramerization domain containing 16)
- FLT1
- MST1R
- ROR1
- ALK
- KCTD8 (potassium channel tetramerization domain containing 8)
- ERBB3
- PTPRV
- TIE1 (tyrosine kinase with immunoglobulin like and EGF like domains 1)
- KIT
- GPR37
- ERBB4
- GFRAL
- TNFRSF1A
- DDR2
- LOC475605
- GFRA4
- LIFR
- GPR160
- PDGFRA
- STYK1 (STY kinase 1)
- PDGFRB
- IL6R
- CSF1R
- EGFR
- ROS1
- CRLF1
- GPRC5A
- NTRK1
- LRP1B
- BMPR2
- P2RX2
- PTPRB
- TLR2
- GFRA1
- GPR61
- GPR62
- GPR37L1
- RAMP1

Further genes annotated to more specific terms (171):
CD247 GABRG2 CHRNA5 CSF2RA CHRNA6 PLXNB2 SHISA7 ITGAD GRIK5 PLXNB3 PLXNC1 ITGA2 CALCR PLXNA4 ALCAM GABRB2 GRIN2D ITGA8 GP9 CHRNA10 GRIN2C IL15 IL6 TRBV19 IL1R2
CHRNB4 GABRG1 CTSK SHISA6 ITGBL1 CSF2RB CD3G GRIN3B CD14 HTR3E ITGA4 BMAL1 LTBR GRIN3A ABHD12 VWC2L ITGB4 TRIL HTR1B GABRA5 ITGA11 IL18RAP CACNG5 CSF2 CHRNA9
GRIA1 ZAP70 ITGA10 CHRNG HTR3A CD3D CD6 TNFSF14 HTR3B ITGA6 CD44 AIP CACNG2 CACNG3 LOC488101 CMKLR2 OLFM3 A0A8I3S3J5 GABRG3 A0A8I3PF21 GRIK2 CD79B CD40 ITGA2B PLXNB1
CHRNA3 GRIN2A ARNT CHRNB2 HTR2B GRM1 ITGAL GRID1 PLXNA1 NRN1 JAK2 TAS1R3 CD3E GABRA4 CPT1C ABHD6 CD79A HTR2C CACNG4 ITGAE CXCL8 ITGB2 AHR HJV SKAP1
A0A8I3NNP1 SHISA8 EMILIN1 GABBR2 ITGA5 LOC100686341 ITGB8 ACKR1 RNF31 TRADD PLXND1 HTR2A GABRQ DRD1 IL18R1 GABRA3 ITGA7 GRIK3 PLXNA3 ITGA1 SYK IL2 CHRNA1 BIRC2 GABRA2
IFNLR1 GABRA1 APBB1IP TNFRSF6B CHRNB3 ITGAV CHRNA7 CHRNA2 CACNG7 ITGB1 GABRP GABRB1 TRAT1 AHRR CHRNA4 GRIN1 B2M BMAL2 ITGA9 IL22RA2 IL20 ITGB3 GRIN2B GRID2 VWC2
GABRB3 TRAF5 DRD2 IL10RA IL2RB GABRD HFE IL2RG GPR156 CACNG8 CHRND HTR3C SHISA9 CHRNB1 ITGAM RARRES2 LIME1 TFR2 GABRE LOC478649 GRIA3

GO term: signaling receptor complex
Any protein complex that binds a signaling molecule such as a hormone, neurotransmitter, molecular pattern recognition receptor (PAMPs and DAMPS), or an intracellular messenger to initiate a change in cell function.
Identifier: GO:0043235
Parent terms: is a protein-containing complex
Child terms with annotated genes: semaphorin receptor complex (9); tumor necrosis factor receptor superfamily complex (4); aryl hydrocarbon receptor complex (7); macrophage migration inhibitory factor receptor complex (1); lipopolysaccharide receptor complex (4); growth hormone receptor complex (3); serotonin receptor complex (6); G protein-coupled serotonin receptor complex (4); plasma membrane signaling receptor complex (158); decoy receptor complex (4); GABA receptor complex (15); taste receptor complex (2); interleukin-15 receptor complex (3); interleukin-10 receptor complex (2)
